Organism: Drosophila melanogaster
Source: FlyBase phenotype annotations (phenotypic class, or the anatomical structure affected)

Genes whose perturbation gives this phenotype (1):
- insc (inscuteable): insc<22> PMID:11171389

Phenotype: abdominal vesB neuron
Sensory neuron of vc2. Fasciculates in branch c of the segmental nerve, SNc (Campos-Ortega and Hartenstein, 1997). It develops from a common precursor with the abdominal vdaC neuron (Veling et al., 2019).
Identifier: FBbt:00002476
Synonyms: vc2 neuron; vp2 neuron
Parent terms: is a larval segmental nerve sensory neuron; is a larval abdominal segmental nerve neuron; is a larval abdominal nerve sensory neuron; is a sensory neuron of campaniform sensillum; is a larval external sense organ sensory neuron; is a abdominal sensory neuron
